# Kufor-Rakeb syndrome

Organism: Homo sapiens
Source: Rat Genome Database disease ontology annotations
Evidence codes: EXP inferred from experiment; IAGP association of genotype and phenotype; ISS sequence or structural similarity

An early-onset Parkinson's disease that is characterized by supranuclear gaze palsy, spasticity, and dementia and has material basis in homozygous or compound heterozygous mutation in the ATP13A2 gene, which encodes a lysosomal type 5 ATPase, on chromosome 1p36.

Genes annotated directly (1):
- ATP13A2 (ATPase cation transporting 13A2): EXP from CTD PMID:22022275; IAGP from ClinVar; IAGP from OMIM; 14 more

Identifier: DOID:0060556
Synonyms: autosomal recessive Parkinson's disease 9, juvenile-onset; autosomal recessive Parkinson disease 9; autosomal recessive Parkinson disease 9, juvenile onset; KRPPD; KRS; pallidopyramidal degeneration with supranuclear upgaze paresis and dementia
Parent terms: is a autosomal recessive disease; is a early-onset Parkinson's disease; is a syndrome
